Organism: Homo sapiens
Source: Rat Genome Database disease ontology annotations
Evidence codes: IAGP association of genotype and phenotype

Genes annotated directly (1):
- LEPR: IAGP from ClinVar; IAGP from OMIM; IAGP from ClinVar PMID:12646666; 6 more

Disease: Leptin Receptor Deficiency
Leptin receptor deficiency is characterized by severe early-onset obesity, major hyperphagia, hypogonadotropic hypogonadism, and neuroendocrine/metabolic dysfunction. LEPRD is caused by homozygous mutation in the LEPR gene on chromosome 1p31.
Identifier: DOID:9004946
Synonyms: LEPR-RELATED CONDITION; LEPR-RELATED DISORDERS; Morbid Obesity, Nonsyndromic 2; OBESITY DUE TO LEPTIN RECEPTOR GENE DEFICIENCY
Parent terms: is a morbid obesity; is a inherited metabolic disorder
